GO term: endopeptidase regulator activity
Species: Homo sapiens
Database: Gene Ontology annotations
Description: Binds to and modulates the activity of a peptidase, any enzyme that hydrolyzes nonterminal peptide bonds in polypeptides.
Identifier: GO:0061135
Parent terms: is a peptidase regulator activity
Child terms with annotated genes: endopeptidase inhibitor activity (165); endopeptidase activator activity (30)
Aspect: molecular function
Evidence codes: IMP mutant phenotype

Genes annotated directly (1):
- ABCA2 (ATP binding cassette subfamily A member 2): enables, IMP (positively regulates amyloid precursor protein catabolic process; has input APP) PMID:22086926

Further genes annotated to more specific terms (194):
NCSTN, SERPINB5, VSIR, CAPN2, PYCARD, SERPINB8, CPAMD8, WFDC6, UCHL5, MEN1, OPRPN, SPOCK2, SPINT4, LPA, SPINK6, SERPINB1, SPINK7, APAF1, SERPIND1, SERPINA10, SERPINB12, HMSD, SPINK4, SNCA, BIRC6,
A2ML1, WFDC9, SERPINA3, CST1, SERPINA1, BIN1, PTTG1, WFIKKN2, BIRC8, NLRP12, GAPDH, CSTB, SFRP2, AIM2, NLRP1, PCSK5, WFDC11, SERPINB7, PTTG3P, KNG1, SERPINA12, A2M, SPINK14, SPINK9, CRIM1,
NGF, HSPD1, COL7A1, MIMS1, MALT1, WFIKKN1, CST11, CSTA, SERPINB2, PTTG2, COL4A3, WFDC8, FURIN, SPOCK1, SPP2, C4A, CST6, APLP2, SERPINF2, CARD8, PSME1, SORL1, SERPINI2, CST2, AMBP,
SERPINA11, CST5, SERPINE1, SERPINE3, WFDC10A, SERPINE2, NRDC, PI3, COL28A1, WFDC12, SPINK1, TIMP3, USP14, CD109, PSME2, ST20, TFPI2, NLRC4, C5, SERPINA4, SPINT2, NLRP7, SERPINA9, THBS1, CST4,
SMR3B, RENBP, SPINT1, CARD16, WFDC10B, GBP5, LGMN, EPPIN, PRNP, SPINK2, APH1B, SERPINA2, PZP, SERPING1, BAD, NDUFA13, PSMD14, APP, AHSG, ROCK2, ITIH4, MANSC4, SERPINB3, SERPINB4, CAST,
SERPINA7, SERPINF1, PSME3, WFDC5, SERPINB9, WFDC3, SERPINB13, XIAP, TIMP1, SPINT3, RECK, C3, WFDC13, SERPINA13P, SPOCK3, CST9LP1, TIMM50, SERPINA6, HRG, LTF, CSN2, ITIH5, ITIH6, CST8, CSTL1,
TFPI, CST7, NAIP, TIMP4, ADRM1, C4B, C3P1, CST9L, SERPINB10, ITIH3, SERPINB11, APH1A, CRB2, SERPINH1, PAPLN, PCSK1N, COL6A3, LCN1, WFDC2, ITIH1, BIRC7, NLRP3, PSENEN, SERPINI1, SERPINA5,
FETUB, PSMF1, RARRES1, ARRB1, ANXA2, LXN, TIMP2, SMR3A, ITIH2, BST2, SLPI, GBP2, SERPINC1, A0AAG2SWI5, SERPINB6, SPINK5, CST3, OVOS1P, AGT
